GO term: peptidyl-serine octanoylation
Species: Danio rerio
Database: Gene Ontology annotations
Description: The octanoylation of peptidyl-serine to form peptidyl-O3-octanoyl-L-serine, typical of the protein ghrelin.
Identifier: GO:0018191
Parent terms: is a protein octanoylation
Aspect: biological process
Evidence codes: IDA direct assay

Genes annotated directly (1):
- mboat4 (membrane bound O-acyltransferase domain containing 4): acts upstream of or within, IDA PMID:18443287 | involved in, IDA PMID:18443287
